Organism: Homo sapiens
Source: Rat Genome Database Pathway Ontology annotations
Evidence codes: EXP inferred from experiment

Genes annotated directly: EXP from SMPDB (10):
ABCD1, ABCD2, ACSL1, CPT2, CRAT, CROT, PEX11G, PEX13, PEX14, SLC25A20

Pathway: adrenoleukodystrophy pathway
An X-linked disorder resulting from disturbances in the metabolism of very long chain fatty acids due to defects in the ABCD1 gene.
Identifier: PW:0002505
Parent terms: is a inborn error of brain metabolic pathway; is a X-linked intellectual disability pathway; is a adrenal gland disease pathway
